# PMC2972700__F1

Organism: Homo sapiens
Source: Harmonizome dataset PFOCR Pathway Figure Associations 2023
Set type: pathway

Wnt Signaling During Fracture Repair (Pathway Figure Optical Character Recognition, )

Genes (9):
- APC (APC regulator of Wnt signaling pathway)
- DKK1 (dickkopf Wnt signaling pathway inhibitor 1)
- LEF1 (lymphoid enhancer binding factor 1)
- LRP5 (LDL receptor related protein 5)
- LRP6 (LDL receptor related protein 6)
- ROR2 (ROR family WNT receptor 2)
- RYK (receptor like tyrosine kinase)
- SFRP1 (secreted frizzled related protein 1)
- SRC (SRC proto-oncogene, non-receptor tyrosine kinase)

Study: PMC2972700
Link: https://pfocr.wikipathways.org/figures/PMC2972700__F1.html
